# Endometrial Carcinoma

Organism: Homo sapiens
Source: Harmonizome dataset DisGeNET Gene-Disease Associations
Set type: disease
Association: gene-disease associations curated from genetic association studies
Measurement: genetic association by data aggregation from genome-wide association and other genetic association studies

A endometrial cancer that is located_in the tissue lining the uterus. (Human Disease Ontology, DOID_2871)

Genes (1400):
NSD2, FOXO1, HSD17B7, MAP3K1, NRP1, SIRPA, IL27, FSD1L, BRD7, HSF1, CASP8, PSG2, ACSS2, ZEB1, MRC1, RBL1, SMARCA2, SLC22A16, EGFL7, NCOA1, PIK3CG, PDGFRB, LILRB2, FEN1, AGR2,
PARP1, XRCC2, HOXB13, HGFAC, CDKN2B, HIF1A, TNFSF10, PBK, IL17A, BRCA2, PER2, BCL11A, GH1, SIRT4, CYP3A7, PSMD10, ADARB1, GPI, AURKA, NUP98, SERPINE1, TGFA, KISS1R, KLK4, AFP,
CCR2, CIDEA, THUMPD1, FGF8, FGFR1, ADRA2B, MMP14, NOTCH1, OLFM4, ANO1, ANXA3, EMX2, BHLHE40, LAT, ADSL, NPY5R, TACR3, SLC27A1, MVP, GSTT1, AKT3, CTSV, PSMD9, YAP1, BRD3,
MAPK3, SNCA, SLC6A2, SLC52A2, SOX1, KLK1, FASLG, SOX3, FOLR2, MMP26, GPCPD1, CHI3L1, TEAD1, WNK1, FGFR2, PTGES2, DDR1, SPARC, CCND3, PRSS55, ERCC4, CTBP2, IL13, ZFHX3, SOAT1,
MUC4, TNFRSF12A, HSD17B6, ATF4, HSD3B2, ERCC2, TUBA1B, SLIT2, EP300, HRAS, KEAP1, NECTIN2, SLC12A9, RAD50, NAPSA, CCNB1, ZNF177, HSD17B13, NOTCH4, ENOSF1, NEDD4, MT2A, CDC25C, VIM, LLGL1,
ACTN4, MUC20, SNCG, CGRRF1, RHOC, HLA-G, NEURL1, DAB2IP, GPRC5A, CTSB, CUX1, PAG1, EVI2A, IDH1, SEMA5A, CRH, NKX2-1, SMAD2, NDRG1, IGFBP6, TMEFF2, F10, ACE, MMP9, PRMT5,
DKK3, IFNAR1, WNT3A, PGAM2, CD40, WNT2, DROSHA, CD82, SIRT3, CGA, S100A6, FAT4, FHDC1, EIF6, VSIR, IRAK1, GLI1, CREBBP, HSD17B4, CYP17A1, SLC7A5, TFAP2A, LPAR1, HFE, TNFRSF11A,
GHRH, SKP2, CRP, TRPV1, MGMT, SLC1A5, SQSTM1, ST14, SOX18, CXCL11, CHFR, BUB1B, ABCF2, EPHA2, SGSM3, KRAS, PLPPR4, TFF3, CYP24A1, ESRRG, CCNA2, FGF3, CTNND1, TMED7, BARD1,
IFI27, IRS2, UBE2S, PRB2, FTO, SETD1B, LTF, FGF10, ATN1, MSH3, CALB1, WNT10A, ZNRD2, ELF5, JUN, ANO2, CDK4, THEMIS2, CRHR2, FOSL2, HTRA3, IGF1, GINS3, ERRFI1, ERAP1,
TSHZ1, ETF1, ARRB2, XPC, TRA2B, MAP2K4, SDHC, PAK4, PAEP, TRD, DUSP1, CADM1, PPP1R14C, RELB, ING5, PMS1, ELAVL2, GSTM1, H4C12, MGLL, ST6GALNAC1, XRCC3, PRDM2, TET3, FOSB,
ARTN, PSMB8, GOT2, ROR2, UGT2B7, PIK3CD, S100A4, TNK2, EFEMP1, HOXB3, SLC6A8, ETS1, DYNLL2, CCNG1, SOCS4, ODC1, EIF3H, C19orf33, RBL2, CDK8, EDNRB, DHCR24, GALR1, CKAP4, BMI1,
PGK1, PRMT1, NID1, CYP19A1, S100A8, RPSA, TYMS, HPR, LATS2, AHR, NFYA, SPOCK2, COMMD3-BMI1, MFAP1, HOXD13, BTG1, KDM4B, TIMP3, MAP3K4, WNT5A, PRAP1, CD163, TMED7-TICAM2, LEP, IL6,
SOCS6, MAPK8, JAK1, APBB3, PIN1, SERPINF1, SOX7, H4C6, TWIST1, MLH3, RIT1, ADAMTS1, TRIM13, TBX5, MDK, CHL1, FGF17, SGK1, TNFSF11, FOLR1, HSPA5, BDNF, HBEGF, BPTF, H4C16,
SCO2, MMP11, DLL3, TNFAIP8, PDIA3, PTPN7, HDGF, POLE, MDM2, ARID1B, RAD51, MSR1, ACP1, PMS2, TES, STARD13, ALK, BLACAT1, F2RL2, VHL, SUZ12, INSR, HS3ST2, HYAL1, NR1I3,
TSPYL5, MARCKSL1, FAP, SEC23B, HCRT, EGLN1, REEP5, NRIP1, KITLG, BRS3, RNASE1, BAX, LGALS3BP, SMUG1, MC4R, HSPB3, CAVIN3, CAPG, CFL1, MTHFR, AGT, SGPL1, GSTP1, CSF1, LRP1,
RBM10, NCAM1, CXADR, BAD, RITA1, EGF, CASP1, TLR2, FBXO11, ELOF1, KNSTRN, TGFBR3, KIFC1, PGRMC1, MDM4, PROM1, ASCC1, CYP1A1, GAS6, SRSF10, FBXW7, DDX39B, FAS, INHBB, SLC2A3,
SPG7, SPOP, IPO8, E2F7, CEACAM3, CDK2, KRIT1, HAVCR2, EGFR, RNF144B, STK11, FLNA, SLC14A2, CHD4, ZFPL1, DHDDS, XIAP, MBL2, IL32, ATM, LSR, SERPINB2, CALM1, NES, ESRRA,
FGF13, NEU1, KIF15, MECOM, GLO1, CAMKMT, CAD, CGB5, CD55, TEAD4, HMGB1, CYP2E1, GNA12, CD44, PTK2B, SUB1, TCEAL7, PIK3R1, NF1, DNER, SULT1A1, HOXA11, ABHD5, PCNA, SMARCA4,
GATD3, QPCT, TSPYL2, CCN2, HPN, KLK8, BRD4, PRKN, ACCS, LRPPRC, SLN, POTEF, FLOT1, PTP4A3, CXCL12, RPL36A, RNF43, RPS6KA6, POU4F3, IGFBP1, MUC1, KDM4A, CGB3, CDK6, ADM,
CYLD, TNF, GALNT6, MIB1, CNBP, H4C2, STS, TRIM22, GRP, CRY1, HNF1B, SOCS3, SKAP1, WWOX, LASP1, NDC80, AKR1B1, BCL2, PRKAB1, PRKAR1A, SOX2, CTBP1, SIRT5, TNFSF12, INTS2,
UTS2R, NR1H2, SCGB1A1, THBS1, SESN1, ADH7, TNFSF12-TNFSF13, DCTN4, CLU, DECR1, NR2F1, NFE2L2, COX7A2L, GHSR, AFDN, USP51, H4C15, SULT1E1, GPBAR1, HES1, TET1, HOXA9, MUC16, IL5, MZF1,
CXCR1, TSC2, SEMA3F, EXT1, TFAP2C, PLA2G6, CYP2B6, PLOD2, SLC5A5, SSTR4, NOTCH2, PAX8, MUC6, VDR, SLC9A1, SPAM1, PTCH1, NHS, VEGFA, CD24, CACNA2D3, RRBP1, GAB2, NANOG, EMP2,
OPN1LW, ZNF154, STC1, SUFU, MSH6, CDX2, CASZ1, SUSD2, TRIB3, MYDGF, EIF5, HPGD, PLA2G1B, ERBB4, DAPK1, MSTN, SOX6, RPL17-C18orf32, SALL4, CLDN6, PGR, MARCHF8, NRP2, DICER1, EIF2AK2,
FLT4, XRCC1, SSRP1, PDE7A, NOTCH3, GEMIN2, FH, GPC3, CLDN7, SCUBE2, CDC25A, JUND, HOMER2, ALCAM, MRPS18B, NUPR1, ERCC1, CTCF, MED15, CTHRC1, SACK1B, SRY, SDHD, CASR, MPO,
RBP1, HAAO, SCAF11, KCNH2, FGF7, DGKA, KCNE1, NBN, LPL, DKK1, URI1, SPINT2, NLRP7, SIRT1, RPL17, TIPRL, SPA17, EMP3, OR9Q1, SERPINF2, INHA, DRD2, NPM1, SERPINA6, KLRC3,
ERVW-1, KLLN, NUP62, APOD, CDH13, BHLHE41, KISS1, MMP3, MMP12, LPAR2, SIX1, ABO, CEACAM7, GNRHR, POLR1H, KLF12, PLA2G2A, CDKN1A, MAGI2, PLB1, TSNAX, MARCHF7, MT1E, SATB2, FGF2,
MSI1, CDKN2A, WLS, SETD2, ZYG11A, GLS, RARRES1, FANCD2, MST1, ERCC5, TP63, BCOR, SNAI2, IQGAP1, MET, CXCL1, MRPL28, HJURP, LNPEP, PGC, CGB8, FOXC2, HMGA2, EPHB4, ZHX2,
TIMP1, FGF18, CALM2, CALR, FOXA1, HSD17B2, KIF5B, ANKRD40CL, PLK1, MTNR1B, CTLA4, DENND1A, KAT8, BRD2, CEACAM5, CDC73, AKR1C3, RASSF1, HP, DPH7, HSPA4, ADIPOR1, KRT20, PIM2, NF2,
NTHL1, NOS3, ATR, PTGS2, MKI67, AXL, MARCHF3, GATA4, H4C3, UBE2N, FOXP3, LIF, ABCB1, PCBP4, CCNE1, FST, CDC20, TERT, DCC, MACROD1, SOX9, PECAM1, STMN1, MECP2, IL1RN,
CYP1A2, SIRT2, DFFA, GREB1, CFTR, CYP11A1, DHRS11, NQO1, CPEB1, PON1, H4C14, CCL2, NTN1, NTMT1, GGT1, EEFSEC, CCND1, ITGA4, OTUB1, HGF, HNF1A, IFNB1, HMMR, MT-CO2, RARB,
TTF1, TCF7L2, GABPA, GORASP2, FLI1, CHEK1, STIP1, IGSF9, CDK1, CRKL, BBS2, KLF4, MCL1, CASP5, PPARG, HSD3B1, PIK3CB, LAPTM4B, PRKAA1, CYP1B1, SRD5A2, SULT2A1, UGT1A1, AKR1B10, TP73,
RAB32, CTSL, MACC1, LEF1, IGFBP7, SFN, PER1, PARD3, AGPAT2, MAOB, UGT2B17, SYT1, SIRT6, DDX5, SDC1, IFNG, CALCR, EIF4G1, DAB1, HOXB9, SLC2A1, EIF2AK4, COL11A2, SEMA6A, SST,
PTPN18, CXCR2, SPINT1, ATAD1, NME1, DAG1, GSK3B, ATP6AP2, TGFBR2, PAX1, IRAG1, GLP1R, PRKDC, CLDN3, SLC27A6, CAT, RICTOR, SLC2A4, DDC, TGFB3, SLIT3, WNT10B, CDO1, MBD4, STAT3,
NLRP3, ABCC9, AKT2, SCAF1, CIP2A, CDK7, TIMM8A, COMT, MMP1, JPH4, AXIN1, DACH1, UHRF1, POU5F1, PGPEP1, CHST15, PSME3, TRIM27, SMARCA1, LEPR, TOP2B, LGALS7B, PLAU, LGR6, RUNX3,
DNMT1, CXCR4, CCDC6, CCDC54, RETN, GNA14, LHCGR, KDR, IGF2, TCHP, ADD2, GKN1, LAMC1, STEAP1, FLT3, PTPRC, RAC1, PLA2G15, DAB2, EIF4EBP1, LGALS7, RXFP1, UBE2Z, UBE2C, KLF5,
MSH2, EGR1, TAC1, MTA1, KCNMA1, AKT1, PRLR, SLPI, ABCA4, ATXN2, CSF2, MMRN1, BAG1, MMP7, RBMX, IL11, TSLIG3A, NR3C1, LMNA, TCF4, IL6R, EIF4E, LDHA, SATB1, NCAM2,
TMPRSS6, CIRBP, PDGFD, SREBF1, MAPK1, CCN1, MAPK11, EPHB2, ABCC4, NTSR1, NUCB2, WNT4, KIT, CCL5, ENO1, TFAP2B, BST2, CDC42SE2, KRT17, NR4A1, SOCS2, PPP1R2C, BIRC5, LGALS9, BRAF,
TGFBR1, RPL11, CTSD, CRISP2, FASN, ENG, MDH2, NXT1, DLGAP4, LYL1, PAQR8, MAPK8IP2, CABLES1, GPER1, COX8A, TPX2, EDIL3, VPS51, ERVV-2, PNN, CXCL2, IL27RA, SPP2, ARHGAP24, HSP90AA1,
KCNN4, HYAL3, PTGER4, NR1H3, SCD, RARA, EIF3C, SMAD7, RUNX1, EPHB1, STAR, NT5E, GGCT, EDN1, TLR1, NEDD4L, F2R, ERBB3, RPE65, DNMT3B, ATAD2, CLDN4, COL14A1, DPYSL4, PLXNA3,
FGF4, C1QBP, SLC2A6, MAP2K7, VEGFD, PCSK6, CPVL, ZKSCAN5, GATA3, CXCL8, ELF1, SPZ1, BRCA1, DNMT3A, ABCC3, OGG1, PKM, SOX17, ALOX5, NOP53, GJB1, PTPRN, HPGDS, DUSP6, SPATA2,
RAF1, HDAC2, MTOR, SGO1, ANXA5, SCRIB, SPON1, BCL10, HLA-A, ZEB2, TNXB, NAV3, H4C4, PTEN, CCL3, PAQR5, TLR9, REN, JAZF1, ESRRB, AGTR1, PROK1, HTR1B, YWHAZ, ASRGL1,
MSN, MRPL19, PDCD4, LOC102724023, PDIK1L, AKR1C1, ZC3H12D, PLG, DDX53, PRKAA2, TGM2, GZMA, ESR1, FLII, PPP2R1A, METTL14, HOXA10, COASY, NELL1, RPL10, HTRA1, MTDH, H4C1, NOL3, SH2B3,
PAQR7, CTNNBIP1, CSE1L, UBB, PLXNA1, IL17D, TGFB1, TACR1, SNRNP70, MINDY4, CBLL2, AR, IL1B, ADIPOR2, ZMYND10, TBC1D9, CSMD2, ASCL2, SSPN, CYP3A4, ACTB, SERPINA3, PRB1, PPARGC1A, PDCD1,
ADRA1A, TRAF4, IL4, ATG7, DOLPP1, CHPT1, CAV1, FOXD3, CIB1, TXNIP, PPARD, TNFRSF10C, ARRB1, ZNF331, BGN, PTPN6, SULT2B1, CSF3, RELA, MSMB, ACKR3, TIMP2, SHBG, CLDN1, GORASP1,
CHST3, PAK1, DEPTOR, CYP4F3, SOX11, SEMA3B, ELAPOR1, SOX4, AQP1, LRP6, PRDX3, RORA, UCN, GNRH1, CD68, AXIN2, KLF9, TUG1, SIRT7, ADGRG2, CEP20, FOXA2, EZR, PKN1, LPA,
TET2, CDKN1B, FGR, CNR1, FLT1, PIWIL1, ARHGEF7, KLK5, BHLHE22, H4C9, GNA11, CHEK2, POT1, H4C11, FOS, THADA, MDC1, FHIT, ERV3-1, SRA1, BLM, TAP1, PDCD1LG2, TYMP, GGTLC3,
NR0B2, SLC12A4, SLC39A10, EDNRA, UCHL1, IGF1R, TGFB2, WDR45, HAND2, RLN2, TERF2, NMU, ITGAX, LYPD5, FOXC1, KDM5B, HPSE, SOCS5, TXN, YTHDC1, C1GALT1C1, IL11RA, NDUFAB1, GJA1, FSTL1,
CSF1R, H4C13, KRT5, NFKB1, DCN, JPT1, CASP7, USE1, CFLAR, ARID1A, IPO13, PTPRD, MYC, TNKS2, ESR2, FSD1, PIWIL2, GPR42, HNF4A, PRG2, LTA, PHB1, DPP4, PRKCA, H4C8,
FOXM1, APOE, H4C5, TTPA, AMH, H2AX, CDKN1C, CELF4, RXFP3, BAAT, LGALS3, GPR68, GNRH2, ARHGEF1, MME, CD274, MAL, NOX4, NCOA2, AQP2, DFFB, VEGFB, FOLH1, ENTPD1, OSM,
BMPR1A, WFDC2, AMHR2, APRT, CUL3, VCAN, IGF2R, FGF9, MMP2, BIRC3, RPL22, DLX4, IL6ST, SNAI1, ETV5, IL1A, MTAP, IGFBP3, CCR7, ZIC2, THBS2, CREG1, ARMC3, AMELX, TRIM44,
VEGFC, TOX4, SLC38A1, KDM1A, IL21, LGALS1, GOLPH3, MLH1, IDO1, RAD21, EFEMP2, RRM2, ADIPOQ, PLAT, GREM1, EPCAM, SMAD4, TICAM2, UVRAG, PTPA, TOPBP1, KDM6B, GHRHR, ARR3, XPA,
SRC, TP53, SMARCE1, COPZ2, CCN3, HYAL2, AGER, BECN1, ANG, CTNNB1, PAX2, GADL1, CAMK4, MRE11, SP1, LPP, AREG, ROR1, POLD1, CXCR6, DCTN6, FZD6, LRG1, RAP1GAP, ALB,
KHDRBS1, CDH1, HERPUD1, PIK3CA, EZH2, IL18, G6PC1, MAML3, FGF1, LPXN, CEACAM1, PIK3R2, NCOA3, GTF2H1, PSMD4, HDAC9, MBD2, PRL, ASS1, SKP1, F2RL3, MUTYH, ELF3, NUDT9, CCK,
NELL2, RET, BAG3, PLEK, JUNB, FCHSD2, MSLN, AZIN2, CALM3, WNT1, APC, TEK, SMARCB1, LEFTY2, PPIA, HIVEP1, TRAM1, ANXA2, PPME1, VTCN1, EFNA2, EBAG9, ERBB2, CSPG4, PCDH10,
MYBL2, CTCFL, SCGB2A1, HTRA2, KRT19, PAWR, L1CAM, LCN2, ZFP36L1, MAX, IGFBP2, CASP3, CD34, PELP1, CA9, GDF15, CD9, NR1I2, ANGPT2, APEX1, CCDC7, AATF, SPP1, MUL1, PTPRA,
DDX3X, P2RY2, FECH, CKS1B, NHERF2, SUMO1, TAFAZZIN, CD47, DDT, STC2, ERMP1, AURKB, KMT2C, NTRK2, ALDH1A1, SMOC2, E2F6, ELK3, CCL18, RB1, ABCC1, SDHB, PRDX5, HSD17B1, FSCN1

Link: https://www.disgenet.org/browser/0/1/0/C0476089
